Structure: SPVR
Species: Caenorhabditis elegans
Database: WormBase anatomy annotations
Description: Sensory neuron of copulatory spicle in male, cilliated, open to outside at tip of spicule, of pedigree B_beta.rda.
Identifier: WBbt:0004963
Synonyms: B_beta.rda
Parent terms: is a SPV; is a post-embryonic cell; part of copulatory spicule right

Genes expressed here (9):
- cho-1 (High-affinity choline transporter 1): WBPaper00049020
- egl-2 (Potassium voltage-gated channel protein eag): WBPaper00059520
- lgc-35 (Gamma-aminobutyric acid receptor subunit beta): WBPaper00046442
- lin-29 (C2H2-type domain-containing protein;Zinc finger transcription factor lin-29): WBPaper00003403
- mab-3 (Protein male abnormal 3): uncertain, WBPaper00004324
- sra-1 (Serpentine receptor class alpha-1): WBPaper00002314
- sra-6 (Serpentine receptor class alpha-6): WBPaper00002314
- top-1 (DNA topoisomerase 1): WBPaper00040927
- unc-17 (Vesicular acetylcholine transporter unc-17): WBPaper00049020
